Transcription factor: ZNF182 (zinc finger protein 182)
Species: Homo sapiens
Database: ChEA3 tissue library, pancreas
Content: genes co-expressed with the factor in samples of this tissue

Co-expressed genes (300):
RBAK, ZMYM1, ZNF30, GTF2E1, ZNF449, ZFP69B, PPWD1, PMS1, NKRF, TENT2, ANP32E, RNF182, NOC3L, TRIP12, CEP170, FXR1, DCAF6, TAF5, WDCP, RIOK1, PAK2, GEMIN5, ZNF235, AIFM1, CCNB3,
NCBP2, HARS2, ZNF280C, EIF2S3, NEDD1, SCML2, DEPDC7, MAP3K7, INTS13, RP11-562I5.1, IMMT, PIGCP1, ZNF177, WASHC2C, CDK19, SMS, CEP57L1, TOPBP1, ZMYM4, CPSF3, SPIN3, TRIM60P18, C9orf43, DENR, RP2,
ORC3, GMPS, DOCK11, ALKBH8, NOL11, HEATR1, VPS26A, METTL4, PRMT3, RTTN, TMLHE, DDX46, WDR75, PCYT1A, UTP14A, JADE3, MBLAC2, INTS2, RPA1, RPL36A, CCDC117, TMEM81, FANCB, NAP1L4, MSH2,
DESI2, PHF10, DUXAP8, ZNF146, DNA2, RINT1, RYK, RPAP3, PDHX, MYBL1, WASHC2A, AC011290.5, AC069282.6, DCP2, GSPT1, ZNF569, PARPBP, ZFP90, ECD, CWC22, DCUN1D1, IPO11, ZNF184, FIGNL1, HSDL2,
ZNF202, C9orf40, ZFP69, HSPA4, PFN4, NRDC, POT1, FBXO45, NOLC1, LRPPRC, C10orf88, FSD1, CCT4, IARS2, ZBED8L, ZNF354A, BLOC1S5, RECQL, RAP2B, PHF6, LTA4H, STX2, CAPZA1, RAD54B, PDHA1,
ASXL2, STIL, NDC1, LEO1, ARMC12, ZNF217, RPL39, ZNF559-ZNF177, LIN9, SMNDC1, NFYB, UBA3, RMI1, EIF5B, MYSM1, IGLV5-52, FAM81A, DCAF17, TAF4B, HNRNPA2B1, SLC25A1P5, CCDC77, VIM, RPS23, ZNF41,
RP11-216L13.17, PSIP1, CDC23, USP10, KPNA4, ORC2, ZNF17, METAP2, ZNF443, ERCC6L, MBD4, RP11-173M1.5, TBCE, C5orf22, CTAGE7P, USP1, RBBP7, LYAR, GTF3C3, PDE10A, HENMT1, WDR26, KIF14, HSPD1, CKAP5,
COX15, NEMP1, ZNF879, MAK16, GLA, DBF4, MRE11, HAUS6, CCZ1, GID4, URI1, DKKL1, CUL1, C18orf54, MSL3, UHRF2, ADARB1, RBBP4, PHF20, AL022067.1, CCT6A, OSTCP1, CDC7, LARP4, ECT2,
UTP18, BUB1, TAF1, MAT2B, IPO7, ZKSCAN4, GTF2A1, CIP2A, SUMO2P17, BFSP1, EDRF1, MTIF2, NPM1, TXLNG, CUL4B, SLF1, SIRT1, MFAP1, SLC39A10, DDX50, WDR35, IGF2BP3, AC010900.2, HNRNPU, ANAPC4,
SPDL1, CBX3, SPRY4, ERCC6, HNRNPH3, RASL11A, CUBN, TCP1, ABRAXAS2, C5orf34, DEPDC1, MBTPS2, TNPO3, DARS1, LRRC40, GABPA, CEP19, GPSM2, RFC4, ZC3HC1, USP32, TTC27, CBX1, ZNF343, ANKRD31,
PTCD3, BZW2, RABEP1, SERBP1, NUP160, SLC35G1, CCDC15, SET, G2E3, RP11-641D5.1, S1PR5, RPF2, CFAP58, CSTF2, OSBPL11, BAZ1B, RP11-575G13.2, CDCA7, TTC1, DNER, PRPF40A, SUV39H2, GPAT3, SUPV3L1, ABCC2,
PKD1L1, DRC11, RAB28P5, KNL1, ANKRD34B, KRIT1, FMNL2, STMN1P1, ZSCAN21, PJVK, NOP58, STK17A, GFM2, SLC25A43, PARG, EEF1A1, USP28, RPL26, ERI1, ODF2, GOLGA8H, SMC4, BTF3L4P2, XPO1, HLTF
